# BIOCARTA_EEA1_PATHWAY

Organism: Homo sapiens
Source: MSigDB 2026.2.Hs, BioCarta pathways

The role of FYVE-finger proteins in vesicle transport

Members (7):
EEA1 EGF EGFR HGS RAB5A TF TFRC
